# extracellular matrix structural constituent

Organism: Homo sapiens
Source: Harmonizome dataset GO Molecular Function Annotations 2015
Set type: molecular function

The action of a molecule that contributes to the structural integrity of the extracellular matrix. (Gene Ontology, GO_0005201)

Genes (72):
MUC6, CD4, COL5A3, TINAGL1, FBLN1, EFEMP2, MUC4, COL9A3, COL19A1, COL4A3, COL14A1, TUFT1, HAPLN4, LAMA4, IMPG1, MFAP5, EMILIN1, IMPG2, COL11A1, MEPE, AMBN, COL24A1, COL1A1, PXDN, COMP,
EMILIN2, COL11A2, FBN2, COL8A2, ELN, COL27A1, MUC17, FBLN2, COL15A1, LUM, LAMC1, FBN3, AMELX, COL2A1, COL4A1, COL3A1, COL12A1, HAPLN3, MATN3, COL1A2, COL5A2, HAPLN1, STATH, COL5A1, LAMA1,
COL4A6, COL9A1, COL4A4, AMELY, BCAN, PRELP, HAPLN2, NCAN, CHI3L1, COL9A2, ANOS1, BGN, MGP, FBN1, OPTC, TFPI2, COL4A2, DSPP, MATN1, LAMB1, COL4A5, VCAN

Link: http://amigo.geneontology.org/amigo/term/GO:0005201
